# diabetes mellitus

Organism: Homo sapiens
Source: Enrichr library OMIM Disease
Set type: genes associated with a disease
Resource: http://www.omim.org/downloads

Genes (57):
- IDDM11 (insulin dependent diabetes mellitus 11)
- PAX4 (paired box 4)
- TCF7L2 (transcription factor 7 like 2)
- IDDM17 (insulin dependent diabetes mellitus 17)
- SLC2A2 (solute carrier family 2 member 2)
- PDX1 (pancreatic and duodenal homeobox 1)
- OAS1 (2'-5'-oligoadenylate synthetase 1)
- GLIS3 (GLIS family zinc finger 3)
- LIPC (lipase C, hepatic type)
- PBCA (Pancreatic beta cell, agenesis of)
- IDDM18 (insulin dependent diabetes mellitus 18)
- IDDM4 (insulin dependent diabetes mellitus 4)
- HNF1A (HNF1 homeobox A)
- IGF2BP2 (insulin like growth factor 2 mRNA binding protein 2)
- IDDM7 (insulin dependent diabetes mellitus 7)
- SLC2A4 (solute carrier family 2 member 4)
- FOXP3 (forkhead box P3)
- INSR (insulin receptor)
- NEUROD1 (neuronal differentiation 1)
- PTF1A (pancreas associated transcription factor 1a)
- WFS1 (wolframin ER transmembrane glycoprotein)
- PLAGL1 (PLAG1 like zinc finger 1)
- INS (insulin)
- IRS2 (insulin receptor substrate 2)
- IRS1 (insulin receptor substrate 1)
- IFIH1 (interferon induced with helicase C domain 1)
- IDDMX (Diabetes mellitus, insulin-dependent, X-linked, susceptibility to)
- HNF1B (HNF1 homeobox B)
- MAPK8IP1 (mitogen-activated protein kinase 8 interacting protein 1)
- ZFP57 (ZFP57 zinc finger protein)
- ABCC8 (ATP binding cassette subfamily C member 8)
- KCNJ11 (potassium inwardly rectifying channel subfamily J member 11)
- CDKAL1 (CDKAL1 threonylcarbamoyladenosine tRNA methylthiotransferase)
- IDDM20
- ENPP1 (ectonucleotide pyrophosphatase/phosphodiesterase 1)
- CTLA4 (cytotoxic T-lymphocyte associated protein 4)
- IDDM13 (insulin dependent diabetes mellitus 13)
- SLC30A8 (solute carrier family 30 member 8)
- NIDDM4 (Diabetes mellitus, noninsulin-dependent)
- MBL2 (mannose binding lectin 2)
- SUMO4 (small ubiquitin like modifier 4)
- IDDM3 (insulin dependent diabetes mellitus 3)
- GCK (glucokinase)
- NIDDM2 (non insulin dependent diabetes mellitus 2)
- GCGR (glucagon receptor)
- IDDM6 (insulin dependent diabetes mellitus 6)
- AKT2 (AKT serine/threonine kinase 2)
- TAGAP (T cell activation RhoGTPase activating protein)
- CCR5 (C-C motif chemokine receptor 5)
- IDDM8 (insulin dependent diabetes mellitus 8)
- CAPN10 (calpain 10)
- RETN (resistin)
- FOXC2 (forkhead box C2)
- IDDM23 (Diabetes mellitus, insulin-dependent, 23)
- NIDDM3 (Noninsulin-dependent diabetes mellitus 3)
- HNF4A (hepatocyte nuclear factor 4 alpha)
- IDDM15 (insulin dependent diabetes mellitus 15)
